Organism: Pseudomonas aeruginosa PAO1
Source: Gene Ontology annotations
Aspect: biological process
Evidence codes: IBA biological aspect of ancestor; IEA electronic annotation

Genes annotated directly (2):
- PA4753 (hypothetical protein): involved in, IBA
- PA0404 (Holliday junction resolvase): involved in, IBA; IEA

GO term: rRNA 5'-end processing
Any process involved in forming the mature 5' end of an rRNA molecule.
Identifier: GO:0000967
Synonyms: rRNA 5' end processing
Parent terms: is a RNA 5'-end processing; is a rRNA processing
